Organism: Rattus norvegicus
Source: miEAA, MNDR mature

microRNAs (1):
- rno-miR-181b-5p

microRNA set: Status epilepticus
